viable (part 14 of 28)
Candida albicans SC5314, Candida Genome Database phenotype annotations

The ability to grow under standard growth conditions. For S. cerevisiae, this means that visible colonies are formed from single cells on complete glucose medium (YPD) plates at 30 deg C under normal atmospheric conditions.

Identifier: APO:0000113
Parent terms: is a essentiality
Child terms with annotated genes: viable (caspofungin) (8); viable (L-lysine) (1); viable (fluconazole) (1); viable (adenine) (1)
Aspect: observable

Genes whose perturbation gives this phenotype, continued:
- CAALFM_C206140CA: null, haploid, large-scale survey, synthetic complete medium (SDC), 30 deg PMID:30377286; null, homozygous diploid, systematic mutation set PMID:20543849
- CAALFM_C105950CA: null, haploid, large-scale survey, synthetic complete medium (SDC), 30 deg PMID:30377286
- NIP100 (Nip100p): null, homozygous diploid, classical genetics PMID:18211963
- ERG10: null, heterozygous diploid, large-scale survey PMID:17604452
- ABP2: null, haploid, large-scale survey, synthetic complete medium (SDC), 30 deg PMID:30377286
- BAS1: null, homozygous diploid, systematic mutation set PMID:19463063; null, homozygous diploid, systematic mutation set PMID:15964282; repressible, homozygous diploid, large-scale survey, under repressive conditions PMID:34764269
- RPS21: null, heterozygous diploid, large-scale survey PMID:17604452
- CAALFM_C303820CA: null, haploid, large-scale survey, synthetic complete medium (SDC), 30 deg PMID:30377286
- CAALFM_C505040WA: null, heterozygous diploid, large-scale survey PMID:17604452
- CAALFM_C302190CA: null, homozygous diploid, systematic mutation set PMID:20543849; null, haploid, large-scale survey, synthetic complete medium (SDC), 30 deg PMID:30377286
- CAALFM_C406640CA: null, haploid, large-scale survey, synthetic complete medium (SDC), 30 deg PMID:30377286; null, homozygous diploid, systematic mutation set PMID:20543849
- SOK1 (Sok1p): repressible, homozygous diploid, large-scale survey, under repressive conditions PMID:34764269; null, haploid, large-scale survey, synthetic complete medium (SDC), 30 deg PMID:30377286
- PGA6: null, haploid, large-scale survey, synthetic complete medium (SDC), 30 deg PMID:30377286; null, homozygous diploid, systematic mutation set PMID:20543849; null, homozygous diploid, classical genetics PMID:15870470; 1 more
- GET3: null, heterozygous diploid, large-scale survey PMID:17604452; null, haploid, large-scale survey, synthetic complete medium (SDC), 30 deg PMID:30377286
- CAALFM_C403770WA: repressible, homozygous diploid, large-scale survey, under repressive conditions PMID:34764269; null, haploid, large-scale survey, synthetic complete medium (SDC), 30 deg PMID:30377286
- RIM9: null, homozygous diploid, systematic mutation set PMID:20543849; null, haploid, large-scale survey, synthetic complete medium (SDC), 30 deg PMID:30377286; repressible, homozygous diploid, large-scale survey, under repressive conditions PMID:34764269
- STR3: null, heterozygous diploid, large-scale survey PMID:17604452; null, haploid, large-scale survey, synthetic complete medium (SDC), 30 deg PMID:30377286
- CAALFM_C505460CA: null, haploid, large-scale survey, synthetic complete medium (SDC), 30 deg PMID:30377286; repressible, homozygous diploid, large-scale survey, under repressive conditions PMID:34764269
- CAALFM_C208030WA: null, haploid, large-scale survey, synthetic complete medium (SDC), 30 deg PMID:30377286
- EFB1: repressible, heterozygous diploid, large-scale survey, one allele is deleted and the other is placed under repressible Tet promoter PMID:14507372; repressible, homozygous diploid, large-scale survey, under repressive conditions PMID:34764269
- CAALFM_C203420CA: null, haploid, large-scale survey, synthetic complete medium (SDC), 30 deg PMID:30377286
- CAALFM_CR06770CA: null, haploid, large-scale survey, synthetic complete medium (SDC), 30 deg PMID:30377286; null, homozygous diploid, systematic mutation set PMID:14663094; null, heterozygous diploid, large-scale survey PMID:17604452
- CAALFM_C202700CA: null, haploid, large-scale survey, synthetic complete medium (SDC), 30 deg PMID:30377286; null, heterozygous diploid, large-scale survey PMID:17604452
- COG6: null, heterozygous diploid, large-scale survey PMID:17604452; null, haploid, large-scale survey, synthetic complete medium (SDC), 30 deg PMID:30377286
- SIP3: null, haploid, large-scale survey, synthetic complete medium (SDC), 30 deg PMID:30377286
- CAALFM_C301570WA: null, haploid, large-scale survey, synthetic complete medium (SDC), 30 deg PMID:30377286; null, heterozygous diploid, large-scale survey PMID:17604452
- CAALFM_C402090CA (exosome non-catalytic core subunit): null, heterozygous diploid, large-scale survey PMID:17604452
- CAALFM_C208150WA: null, haploid, large-scale survey, synthetic complete medium (SDC), 30 deg PMID:30377286
- CAALFM_C600250WA: null, haploid, large-scale survey, synthetic complete medium (SDC), 30 deg PMID:30377286
- SWD3: repressible, homozygous diploid, large-scale survey, under repressive conditions PMID:34764269; null, heterozygous diploid, large-scale survey PMID:17604452; null, haploid, large-scale survey, synthetic complete medium (SDC), 30 deg PMID:30377286
- PLB4.5: null, heterozygous diploid, large-scale survey PMID:17604452; null, haploid, large-scale survey, synthetic complete medium (SDC), 30 deg PMID:30377286
- PIKA: null, homozygous diploid, classical genetics PMID:26124136; null, haploid, large-scale survey, synthetic complete medium (SDC), 30 deg PMID:30377286; null, heterozygous diploid, large-scale survey PMID:17604452
- TIM54: null, heterozygous diploid, large-scale survey PMID:17604452
- ZRC1: null, haploid, large-scale survey, synthetic complete medium (SDC), 30 deg PMID:30377286; null, homozygous diploid, systematic mutation set PMID:20543849; null, homozygous diploid, classical genetics PMID:19779551; 1 more
- CAALFM_C110730WA: null, haploid, large-scale survey, synthetic complete medium (SDC), 30 deg PMID:30377286; null, heterozygous diploid, large-scale survey PMID:17604452
- CAALFM_C210470CA: null, haploid, large-scale survey, synthetic complete medium (SDC), 30 deg PMID:30377286
- CAALFM_CR08650CA: null, haploid, large-scale survey, synthetic complete medium (SDC), 30 deg PMID:30377286
- KTR2: null, homozygous diploid, classical genetics PMID:20164191; null, heterozygous diploid, large-scale survey PMID:17604452; null, haploid, large-scale survey, synthetic complete medium (SDC), 30 deg PMID:30377286
- CAALFM_C207410WA: null, heterozygous diploid, large-scale survey PMID:17604452; null, haploid, large-scale survey, synthetic complete medium (SDC), 30 deg PMID:30377286
- CAALFM_C207240CA: null, haploid, large-scale survey, synthetic complete medium (SDC), 30 deg PMID:30377286; null, heterozygous diploid, large-scale survey PMID:17604452; null, homozygous diploid, systematic mutation set PMID:20543849
- CAALFM_C100470CA: null, heterozygous diploid, large-scale survey PMID:17604452; null, haploid, large-scale survey, synthetic complete medium (SDC), 30 deg PMID:30377286
- CAALFM_C108240CA: null, haploid, large-scale survey, synthetic complete medium (SDC), 30 deg PMID:30377286; null, heterozygous diploid, large-scale survey PMID:17604452
- UTP13 (Utp13p): null, heterozygous diploid, large-scale survey PMID:17604452
- NGT1: null, haploid, large-scale survey, synthetic complete medium (SDC), 30 deg PMID:30377286; null, heterozygous diploid, large-scale survey PMID:17604452; null, heterozygous diploid, classical genetics PMID:17192409; 1 more
- MRV4: null, homozygous diploid, classical genetics PMID:24281718; null, haploid, large-scale survey, synthetic complete medium (SDC), 30 deg PMID:30377286
- HXK2: null, haploid, large-scale survey, synthetic complete medium (SDC), 30 deg PMID:30377286; null, homozygous diploid, classical genetics PMID:30858840; null, homozygous diploid, classical genetics PMID:32612591
- CAALFM_C306600CA: null, heterozygous diploid, large-scale survey PMID:17604452; null, haploid, large-scale survey, synthetic complete medium (SDC), 30 deg PMID:30377286
- MSO1: null, haploid, large-scale survey, synthetic complete medium (SDC), 30 deg PMID:30377286
- DOA1: null, heterozygous diploid, large-scale survey PMID:17604452; null, haploid, large-scale survey, synthetic complete medium (SDC), 30 deg PMID:30377286; null, homozygous diploid, classical genetics PMID:17379712
- GLK1: null, heterozygous diploid, large-scale survey PMID:17604452; null, homozygous diploid, classical genetics PMID:32612591; null, homozygous diploid, classical genetics PMID:30858840
- CAALFM_C105400CA: null, haploid, large-scale survey, synthetic complete medium (SDC), 30 deg PMID:30377286; null, homozygous diploid, systematic mutation set PMID:14663094
- CAALFM_C604140CA: null, homozygous diploid, classical genetics PMID:31239372; null, haploid, large-scale survey, synthetic complete medium (SDC), 30 deg PMID:30377286
- NUF2: null, heterozygous diploid, large-scale survey PMID:17604452
- GPX2 (Gpx2p): null, heterozygous diploid, large-scale survey PMID:17604452; null, haploid, large-scale survey, synthetic complete medium (SDC), 30 deg PMID:30377286
- CAALFM_C104350CA: null, haploid, large-scale survey, synthetic complete medium (SDC), 30 deg PMID:30377286
- ERG25: null, homozygous diploid, classical genetics PMID:38739655; null, homozygous diploid, classical genetics PMID:36475771
- CAALFM_C100970WA: null, haploid, large-scale survey, synthetic complete medium (SDC), 30 deg PMID:30377286
- CAALFM_CR10440WA: null, haploid, large-scale survey, synthetic complete medium (SDC), 30 deg PMID:30377286
- CAALFM_C406210CA: null, heterozygous diploid, large-scale survey PMID:17604452
- CAALFM_C600260WA (ubiquitin-conjugating protein): null, homozygous diploid, systematic mutation set PMID:20543849; null, haploid, large-scale survey, synthetic complete medium (SDC), 30 deg PMID:30377286; null, heterozygous diploid, large-scale survey PMID:17604452
- CAALFM_C701160CA: null, haploid, large-scale survey, synthetic complete medium (SDC), 30 deg PMID:30377286
- PNP1: null, haploid, large-scale survey, synthetic complete medium (SDC), 30 deg PMID:30377286
- CAALFM_CR04580WA: null, haploid, large-scale survey, synthetic complete medium (SDC), 30 deg PMID:30377286
- SPE4: null, heterozygous diploid, large-scale survey PMID:17604452; null, haploid, large-scale survey, synthetic complete medium (SDC), 30 deg PMID:30377286
- CAALFM_C505020CA: null, heterozygous diploid, large-scale survey PMID:17604452
- HQD2: null, haploid, large-scale survey, synthetic complete medium (SDC), 30 deg PMID:30377286; null, heterozygous diploid, large-scale survey PMID:17604452; null, homozygous diploid, systematic mutation set PMID:20543849
- CAALFM_C702110WA: repressible, homozygous diploid, large-scale survey, under repressive conditions PMID:34764269; null, haploid, large-scale survey, synthetic complete medium (SDC), 30 deg PMID:30377286; null, homozygous diploid, systematic mutation set PMID:20543849; 1 more
- SAS10: null, heterozygous diploid, large-scale survey PMID:17604452
- CAALFM_CR08500WA: repressible, homozygous diploid, large-scale survey, under repressive conditions PMID:34764269
- HNV1: null, haploid, large-scale survey, synthetic complete medium (SDC), 30 deg PMID:30377286; null, homozygous diploid, systematic mutation set PMID:14663094
- MBP1: null, haploid, large-scale survey, synthetic complete medium (SDC), 30 deg PMID:30377286; null, heterozygous diploid, large-scale survey PMID:17604452; null, homozygous diploid, classical genetics PMID:21257795; 1 more
- ATF1: null, haploid, large-scale survey, synthetic complete medium (SDC), 30 deg PMID:30377286
- CAALFM_C109330WA: repressible, homozygous diploid, large-scale survey, under repressive conditions PMID:34764269; null, haploid, large-scale survey, synthetic complete medium (SDC), 30 deg PMID:30377286
- PHO13: null, haploid, large-scale survey, synthetic complete medium (SDC), 30 deg PMID:30377286
- CAALFM_C101890CA: null, haploid, large-scale survey, synthetic complete medium (SDC), 30 deg PMID:30377286; null, heterozygous diploid, large-scale survey PMID:17604452
- CAALFM_C305460WA: null, heterozygous diploid, large-scale survey PMID:17604452; null, haploid, large-scale survey, synthetic complete medium (SDC), 30 deg PMID:30377286
- MVB12: null, haploid, large-scale survey, synthetic complete medium (SDC), 30 deg PMID:30377286; null, homozygous diploid, classical genetics PMID:20581294
- CAALFM_C105390CA: repressible, homozygous diploid, large-scale survey, under repressive conditions PMID:34764269
- HOM6: null, heterozygous diploid, large-scale survey PMID:17604452; null, homozygous diploid, classical genetics PMID:27089825
- CAALFM_CR07940WA: null, haploid, large-scale survey, synthetic complete medium (SDC), 30 deg PMID:30377286; null, heterozygous diploid, large-scale survey PMID:17604452
- CAALFM_C400460CA (translocase): null, haploid, large-scale survey, synthetic complete medium (SDC), 30 deg PMID:30377286; repressible, homozygous diploid, large-scale survey, under repressive conditions PMID:34764269
- SAC1: null, homozygous diploid, classical genetics PMID:25575432
- CAALFM_C203630WA: null, haploid, large-scale survey, synthetic complete medium (SDC), 30 deg PMID:30377286
- CAALFM_C402260CA: null, haploid, large-scale survey, synthetic complete medium (SDC), 30 deg PMID:30377286
- GNP2: null, haploid, large-scale survey, synthetic complete medium (SDC), 30 deg PMID:30377286; null, heterozygous diploid, large-scale survey PMID:17604452
- RIO2: null, homozygous diploid, classical genetics, viable but extremely slow growing PMID:42013161; null, heterozygous diploid, large-scale survey PMID:17604452
- CAALFM_C305940CA: null, haploid, large-scale survey, synthetic complete medium (SDC), 30 deg PMID:30377286; null, heterozygous diploid, large-scale survey PMID:17604452
- CAALFM_C701010WA: null, haploid, large-scale survey, synthetic complete medium (SDC), 30 deg PMID:30377286
- FCR1: null, homozygous diploid, systematic mutation set PMID:20543849; null, haploid, large-scale survey, synthetic complete medium (SDC), 30 deg PMID:30377286; null, homozygous diploid, systematic mutation set PMID:15964282; 3 more
- VPS11 (tethering complex subunit): null, heterozygous diploid, large-scale survey PMID:17604452; null, homozygous diploid, classical genetics PMID:12796286; reduction of function, heterozygous diploid, classical genetics PMID:16215175
- BMT7: null, haploid, large-scale survey, synthetic complete medium (SDC), 30 deg PMID:30377286; null, homozygous diploid, classical genetics, rich medium, wild-type growth rate PMID:18234669
- CAALFM_C404760CA: null, haploid, large-scale survey, synthetic complete medium (SDC), 30 deg PMID:30377286; null, heterozygous diploid, large-scale survey PMID:17604452
- NAT5: null, haploid, large-scale survey, synthetic complete medium (SDC), 30 deg PMID:30377286
- CAALFM_C205860CA: null, haploid, large-scale survey, synthetic complete medium (SDC), 30 deg PMID:30377286
- CAALFM_C210050WA: null, heterozygous diploid, large-scale survey PMID:17604452; repressible, homozygous diploid, large-scale survey, under repressive conditions PMID:34764269; null, haploid, large-scale survey, synthetic complete medium (SDC), 30 deg PMID:30377286
- SOG2 (Sog2p): null, haploid, large-scale survey, synthetic complete medium (SDC), 30 deg PMID:30377286; null, heterozygous diploid, classical genetics, URA3-blaster technique PMID:18843050; null, homozygous diploid, classical genetics, URA3-blaster technique PMID:18843050; 1 more
- OCH1: null, heterozygous diploid, classical genetics, no apparent phenotype PMID:16263704; null, homozygous diploid, classical genetics PMID:16263704; null, homozygous diploid, systematic mutation set PMID:20543849; 1 more
- CAALFM_CR04300WA: null, haploid, large-scale survey, synthetic complete medium (SDC), 30 deg PMID:30377286
- FUM11: repressible, homozygous diploid, large-scale survey, under repressive conditions PMID:34764269; null, heterozygous diploid, large-scale survey PMID:17604452; null, haploid, large-scale survey, synthetic complete medium (SDC), 30 deg PMID:30377286
- C2_03480C_A: null, heterozygous diploid, large-scale survey PMID:17604452
- RIT1: null, heterozygous diploid, large-scale survey PMID:17604452; null, haploid, large-scale survey, synthetic complete medium (SDC), 30 deg PMID:30377286
- SUA71: null, heterozygous diploid, large-scale survey PMID:17604452
- PEX2: null, heterozygous diploid, large-scale survey PMID:17604452; null, haploid, large-scale survey, synthetic complete medium (SDC), 30 deg PMID:30377286
- CAALFM_CR09150WA (uncharacterized protein): null, haploid, large-scale survey, synthetic complete medium (SDC), 30 deg PMID:30377286
- PGA50: null, homozygous diploid, classical genetics PMID:18765290; null, haploid, large-scale survey, synthetic complete medium (SDC), 30 deg PMID:30377286
- CAALFM_C502510CA: null, haploid, large-scale survey, synthetic complete medium (SDC), 30 deg PMID:30377286
- CAALFM_C306710WA: null, heterozygous diploid, large-scale survey PMID:17604452; null, haploid, large-scale survey, synthetic complete medium (SDC), 30 deg PMID:30377286
- RVS161: null, heterozygous diploid, large-scale survey PMID:17604452; null, haploid, large-scale survey, synthetic complete medium (SDC), 30 deg PMID:30377286; null, homozygous diploid, classical genetics PMID:19596778
- YCG1 (condensin subunit): null, heterozygous diploid, large-scale survey PMID:17604452
- CAALFM_C403230CA: null, haploid, large-scale survey, synthetic complete medium (SDC), 30 deg PMID:30377286; repressible, homozygous diploid, large-scale survey, under repressive conditions PMID:34764269
- CAALFM_C109020WA: null, homozygous diploid, systematic mutation set PMID:20543849; null, heterozygous diploid, large-scale survey PMID:17604452; null, haploid, large-scale survey, synthetic complete medium (SDC), 30 deg PMID:30377286
- ALO1: overexpression, heterozygous diploid, classical genetics PMID:11349062; null, homozygous diploid, classical genetics PMID:11349062; null, heterozygous diploid, large-scale survey PMID:17604452; 2 more
- CAALFM_C403130WA: null, heterozygous diploid, large-scale survey PMID:17604452
- PAD1: repressible, homozygous diploid, large-scale survey, under repressive conditions PMID:34764269; null, haploid, large-scale survey, synthetic complete medium (SDC), 30 deg PMID:30377286
- RAD32: null, haploid, large-scale survey, synthetic complete medium (SDC), 30 deg PMID:30377286; null, homozygous diploid, systematic mutation set PMID:20543849; null, heterozygous diploid, large-scale survey PMID:17604452
- SPT4: repressible, heterozygous diploid, large-scale survey PMID:38980041; null, haploid, large-scale survey, synthetic complete medium (SDC), 30 deg PMID:30377286; repressible, homozygous diploid, large-scale survey, under repressive conditions PMID:34764269
- CAALFM_C601520WA (uncharacterized protein): null, haploid, large-scale survey, synthetic complete medium (SDC), 30 deg PMID:30377286; null, heterozygous diploid, large-scale survey PMID:17604452
- PR26: null, heterozygous diploid, large-scale survey PMID:17604452
- ARF2: null, heterozygous diploid, large-scale survey PMID:17604452
- SAM4: null, haploid, large-scale survey, synthetic complete medium (SDC), 30 deg PMID:30377286
- ZCF28: repressible, homozygous diploid, large-scale survey, under repressive conditions PMID:34764269; null, haploid, large-scale survey, synthetic complete medium (SDC), 30 deg PMID:30377286; null, homozygous diploid, systematic mutation set PMID:15964282; 1 more
- PDS5: null, haploid, large-scale survey, synthetic complete medium (SDC), 30 deg PMID:30377286; null, heterozygous diploid, large-scale survey PMID:17604452
- WH11: null, haploid, large-scale survey, synthetic complete medium (SDC), 30 deg PMID:30377286; null, homozygous diploid, classical genetics, no apparent phenotype PMID:15249973
- CAALFM_CR00090CA: null, haploid, large-scale survey, synthetic complete medium (SDC), 30 deg PMID:30377286
- CAALFM_C701030CA: null, heterozygous diploid, large-scale survey PMID:17604452
- CAALFM_C109110WA: null, haploid, large-scale survey, synthetic complete medium (SDC), 30 deg PMID:30377286; null, heterozygous diploid, large-scale survey PMID:17604452
- CAALFM_CR09800CA: null, heterozygous diploid, large-scale survey PMID:17604452
- CAALFM_CR00230WA (uncharacterized protein): null, heterozygous diploid, large-scale survey PMID:17604452
- PES1: null, heterozygous diploid, large-scale survey PMID:17604452
- CAALFM_C206980WA: null, haploid, large-scale survey, synthetic complete medium (SDC), 30 deg PMID:30377286
- CAALFM_CR03120WA: null, haploid, large-scale survey, synthetic complete medium (SDC), 30 deg PMID:30377286
- CAALFM_C703350CA: null, haploid, large-scale survey, synthetic complete medium (SDC), 30 deg PMID:30377286
- CAALFM_C208540CA: null, haploid, large-scale survey, synthetic complete medium (SDC), 30 deg PMID:30377286; null, homozygous diploid, classical genetics PMID:23526879
- HAL22: null, haploid, large-scale survey, synthetic complete medium (SDC), 30 deg PMID:30377286; null, heterozygous diploid, large-scale survey PMID:17604452
- LIG4: null, haploid, large-scale survey, synthetic complete medium (SDC), 30 deg PMID:30377286; null, heterozygous diploid, classical genetics PMID:11119499; null, homozygous diploid, classical genetics PMID:11119499
- UBI4: null, heterozygous diploid, classical genetics PMID:12742065; null, haploid, large-scale survey, synthetic complete medium (SDC), 30 deg PMID:30377286; repressible, heterozygous diploid, classical genetics, wild-type growth rate PMID:12742065; 1 more
- CAALFM_C106600WA: null, haploid, large-scale survey, synthetic complete medium (SDC), 30 deg PMID:30377286
- CAALFM_C204440WA: null, haploid, large-scale survey, synthetic complete medium (SDC), 30 deg PMID:30377286
- PEX19 (Pex19p): null, heterozygous diploid, large-scale survey PMID:17604452; null, haploid, large-scale survey, synthetic complete medium (SDC), 30 deg PMID:30377286
- CAALFM_C402950CA: null, haploid, large-scale survey, synthetic complete medium (SDC), 30 deg PMID:30377286
- FUS1: null, haploid, large-scale survey, synthetic complete medium (SDC), 30 deg PMID:30377286; null, homozygous diploid, classical genetics PMID:20402797
- KEX1: null, homozygous diploid, systematic mutation set PMID:20543849; null, heterozygous diploid, large-scale survey PMID:17604452; null, haploid, large-scale survey, synthetic complete medium (SDC), 30 deg PMID:30377286
- TLG2 (Tlg2p): null, heterozygous diploid, large-scale survey PMID:17604452; null, haploid, large-scale survey, synthetic complete medium (SDC), 30 deg PMID:30377286
- CAALFM_C205640WA: null, homozygous diploid, systematic mutation set PMID:20543849; repressible, homozygous diploid, large-scale survey, under repressive conditions PMID:34764269; null, haploid, large-scale survey, synthetic complete medium (SDC), 30 deg PMID:30377286
- SAP30: null, homozygous diploid, classical genetics PMID:17416895; null, haploid, large-scale survey, synthetic complete medium (SDC), 30 deg PMID:30377286
- CAALFM_C109980CA: null, haploid, large-scale survey, synthetic complete medium (SDC), 30 deg PMID:30377286; null, heterozygous diploid, large-scale survey PMID:17604452
- CAALFM_CR09090CA: null, homozygous diploid, systematic mutation set PMID:20543849; null, haploid, large-scale survey, synthetic complete medium (SDC), 30 deg PMID:30377286
- SET5: null, haploid, large-scale survey, synthetic complete medium (SDC), 30 deg PMID:30377286
- CSP1: null, haploid, large-scale survey, synthetic complete medium (SDC), 30 deg PMID:30377286
- CAALFM_C702530CA: repressible, homozygous diploid, large-scale survey, under repressive conditions PMID:34764269; null, haploid, large-scale survey, synthetic complete medium (SDC), 30 deg PMID:30377286
- KEM1: null, homozygous diploid, systematic mutation set PMID:14663094; null, haploid, large-scale survey, synthetic complete medium (SDC), 30 deg PMID:30377286; null, homozygous diploid, classical genetics PMID:20571955; 1 more
- CAALFM_C112430WA: null, heterozygous diploid, large-scale survey PMID:17604452; null, haploid, large-scale survey, synthetic complete medium (SDC), 30 deg PMID:30377286
- YBN5: null, haploid, large-scale survey, synthetic complete medium (SDC), 30 deg PMID:30377286; null, heterozygous diploid, large-scale survey PMID:17604452
- SDH8: null, homozygous diploid, classical genetics PMID:39403939; null, haploid, large-scale survey, synthetic complete medium (SDC), 30 deg PMID:30377286
- RTT109: null, homozygous diploid, classical genetics PMID:20080646; null, homozygous diploid, classical genetics PMID:33155404; repressible, homozygous diploid, large-scale survey, under repressive conditions PMID:34764269
- CAALFM_C110240CA: null, haploid, large-scale survey, synthetic complete medium (SDC), 30 deg PMID:30377286
- HAS1: null, heterozygous diploid, large-scale survey PMID:17604452
- CAALFM_C305900WA: null, heterozygous diploid, large-scale survey PMID:17604452; null, haploid, large-scale survey, synthetic complete medium (SDC), 30 deg PMID:30377286; null, homozygous diploid, systematic mutation set PMID:20543849
- CAALFM_C500800CA: null, haploid, large-scale survey, synthetic complete medium (SDC), 30 deg PMID:30377286; null, heterozygous diploid, large-scale survey PMID:17604452
- IMP4: null, heterozygous diploid, large-scale survey PMID:17604452
- CAALFM_C203550CA: null, heterozygous diploid, large-scale survey PMID:17604452; null, haploid, large-scale survey, synthetic complete medium (SDC), 30 deg PMID:30377286
- PGA52: null, haploid, large-scale survey, synthetic complete medium (SDC), 30 deg PMID:30377286; null, heterozygous diploid, large-scale survey PMID:17604452
- CAALFM_C304210WA: null, haploid, large-scale survey, synthetic complete medium (SDC), 30 deg PMID:30377286
- VAC8: null, haploid, large-scale survey, synthetic complete medium (SDC), 30 deg PMID:30377286; null, homozygous diploid, classical genetics PMID:16467476
- EXG2: null, heterozygous diploid, large-scale survey PMID:17604452; null, haploid, large-scale survey, synthetic complete medium (SDC), 30 deg PMID:30377286; null, homozygous diploid, systematic mutation set PMID:20543849
- VPS30: null, heterozygous diploid, large-scale survey PMID:17604452; null, haploid, large-scale survey, synthetic complete medium (SDC), 30 deg PMID:30377286
- CAALFM_C204120CA (uncharacterized protein): null, heterozygous diploid, large-scale survey PMID:17604452
- MIG2: null, homozygous diploid, systematic mutation set PMID:20543849; null, homozygous diploid, systematic mutation set PMID:19463063; null, homozygous diploid, systematic mutation set PMID:15964282; 2 more
- ELP3 (Elongator subunit): null, heterozygous diploid, large-scale survey PMID:17604452; repressible, homozygous diploid, large-scale survey, under repressive conditions PMID:34764269; null, homozygous diploid, classical genetics PMID:19555456; 1 more
- NCE103: repressible, homozygous diploid, large-scale survey, under repressive conditions PMID:34764269; null, heterozygous diploid, large-scale survey PMID:17604452
- MRR2: null, homozygous diploid, systematic mutation set PMID:15964282; null, haploid, large-scale survey, synthetic complete medium (SDC), 30 deg PMID:30377286; repressible, homozygous diploid, large-scale survey, under repressive conditions PMID:34764269; 2 more
- FUN12: null, heterozygous diploid, large-scale survey PMID:17604452
- CAALFM_C100420WA: null, haploid, large-scale survey, synthetic complete medium (SDC), 30 deg PMID:30377286
- PPR13: null, homozygous diploid, classical genetics PMID:39073444; null, haploid, large-scale survey, synthetic complete medium (SDC), 30 deg PMID:30377286
- NOP13: null, heterozygous diploid, large-scale survey PMID:17604452; null, haploid, large-scale survey, synthetic complete medium (SDC), 30 deg PMID:30377286
- SEC8: null, heterozygous diploid, large-scale survey PMID:17604452
- PTR3: null, haploid, large-scale survey, synthetic complete medium (SDC), 30 deg PMID:30377286; null, homozygous diploid, systematic mutation set PMID:14663094; repressible, homozygous diploid, large-scale survey, under repressive conditions PMID:34764269
- RXT3: null, haploid, large-scale survey, synthetic complete medium (SDC), 30 deg PMID:30377286
- MVD (diphosphomevalonate decarboxylase): null, heterozygous diploid, large-scale survey PMID:17604452
- GCF1: repressible, homozygous diploid, large-scale survey, under repressive conditions PMID:34764269
- SMX2: repressible, heterozygous diploid, large-scale survey PMID:38980041
- CAALFM_C603090WA: null, heterozygous diploid, large-scale survey PMID:17604452; null, haploid, large-scale survey, synthetic complete medium (SDC), 30 deg PMID:30377286
- CAALFM_C307840CA: null, haploid, large-scale survey, synthetic complete medium (SDC), 30 deg PMID:30377286
- CAALFM_C202570WA: null, haploid, large-scale survey, synthetic complete medium (SDC), 30 deg PMID:30377286
- BCR1 (transcription factor BCR1): null, homozygous diploid, classical genetics PMID:19463063; null, homozygous diploid, classical genetics PMID:19779551; null, homozygous diploid, classical genetics, insertion mutant, independent BWP17 and SN152 deletion mutants also tested PMID:22359502; 5 more
- CAALFM_C401860CA: null, haploid, large-scale survey, synthetic complete medium (SDC), 30 deg PMID:30377286
- CAALFM_C303540WA (uncharacterized protein): null, haploid, large-scale survey, synthetic complete medium (SDC), 30 deg PMID:30377286
- CAALFM_C107480CA: null, homozygous diploid, systematic mutation set PMID:20543849; null, haploid, large-scale survey, synthetic complete medium (SDC), 30 deg PMID:30377286
- CAALFM_C400940WA: null, haploid, large-scale survey, synthetic complete medium (SDC), 30 deg PMID:30377286
- CAALFM_CR04020CA: null, heterozygous diploid, large-scale survey PMID:17604452
- CAALFM_C105930CA: null, haploid, large-scale survey, synthetic complete medium (SDC), 30 deg PMID:30377286
- CAALFM_C110500WA (uncharacterized protein): null, haploid, large-scale survey, synthetic complete medium (SDC), 30 deg PMID:30377286; null, homozygous diploid, systematic mutation set PMID:20543849
- GPI1: null, heterozygous diploid, large-scale survey PMID:17604452
- RPC11: null, heterozygous diploid, large-scale survey PMID:17604452
- CAALFM_C204820WA (uncharacterized protein): null, haploid, large-scale survey, synthetic complete medium (SDC), 30 deg PMID:30377286
- CAALFM_C501410CA: null, haploid, large-scale survey, synthetic complete medium (SDC), 30 deg PMID:30377286
- CAALFM_CR06970CA: null, haploid, large-scale survey, synthetic complete medium (SDC), 30 deg PMID:30377286
- CAALFM_C102490CA: null, homozygous diploid, systematic mutation set PMID:14663094; null, heterozygous diploid, large-scale survey PMID:17604452; null, haploid, large-scale survey, synthetic complete medium (SDC), 30 deg PMID:30377286
